microRNA set: 2-iminobutanoate deaminase activity (GO:0120242)
Species: Homo sapiens
Database: miEAA, GO Annotations indirect mature

microRNAs (3):
- hsa-miR-375-3p
- hsa-miR-15a-5p
- hsa-miR-16-5p
